Organism: Homo sapiens
Source: Harmonizome dataset HMDB Metabolites of Enzymes
Set type: metabolite
Association: protein-metabolite associations by manual literature curation
Measurement: association by literature curation

Genes (30):
- PNLIPRP3 (pancreatic lipase related protein 3)
- PNLIP (pancreatic lipase)
- CES1 (carboxylesterase 1)
- LIPC (lipase C, hepatic type)
- PLB1 (phospholipase B1)
- LIPE (lipase E, hormone sensitive type)
- LPL (lipoprotein lipase)
- LIPF (lipase F, gastric type)
- APOC2 (apolipoprotein C2)
- LIPA (lipase A, lysosomal acid type)
- PNPLA3 (patatin like domain 3, 1-acylglycerol-3-phosphate O-acyltransferase)
- PNPLA2 (patatin like domain 2, triacylglycerol lipase)
- CPT1A (carnitine palmitoyltransferase 1A)
- CPT1B (carnitine palmitoyltransferase 1B)
- LIPG (lipase G, endothelial type)
- MTTP (microsomal triglyceride transfer protein)
- CPT2 (carnitine palmitoyltransferase 2)
- PNLIPRP1 (pancreatic lipase related protein 1)
- P4HB (prolyl 4-hydroxylase subunit beta)
- DGAT2 (diacylglycerol O-acyltransferase 2)
- CEL (carboxyl ester lipase)
- MGLL (monoglyceride lipase)
- PLIN4 (perilipin 4)
- GPAT3 (glycerol-3-phosphate acyltransferase 3)
- PNLIPRP2 (pancreatic lipase related protein 2 (gene/pseudogene))
- MOGAT3 (monoacylglycerol O-acyltransferase 3)
- PNPLA4 (patatin like domain 4, phospholipase and triacylglycerol lipase)
- DGAT1 (diacylglycerol O-acyltransferase 1)
- MOGAT2 (monoacylglycerol O-acyltransferase 2)
- MOGAT1 (monoacylglycerol O-acyltransferase 1)

Set: TG(16:0/16:1(9Z)/20:0)[iso6]
Link: http://www.hmdb.ca/metabolites/HMDB05375
